46,XY disorder of sex development due to testicular 17,20-desmolase deficiency ORPHA:443087
Homo sapiens, Enrichr library Orphanet Augmented 2021

Set type: genes associated with a disease
Resource: http://www.orphadata.org/

Genes (102):
RBP4, C3P1, FETUB, UGT1A2P, SERPINC1, F2, NR1H4, UGT2B4, UGT2B10, UGT1A9, CFHR5, SERPINA6, BAAT, AFM, AKR1C2, APOH, FGG, AHSG, APOC3, SERPINA7, ABCG8, GC, PLA2G12B, ADH1C, ALB,
SLC17A2, ADH6, AKR1B10, UGT1A3, FGB, OR10J6P, FGA, CYP2A6, AADAC, NR0B2, TM4SF4, SMLR1, SRD5A2, UGT1A1, SERPINA4, CRP, CP, CFHR2, AKR1C3, SLCO1B1, PRODH2, C6, LBP, AADACP1, UGT1A4,
C8B, HAO2, ITIH2, CYP2C9, IGFBP1, C9, AKR1C5P, ALDOB, PON3, F11, F13B, HAO1, FGL1, CCND2P1, SLC17A1, HPX, AKR1C1, AKR1C6P, OIT3, TM4SF5, ABCB11, SLC28A1, SAA4, CYP3A7, AMBP,
CYP3A4, A1CF, APOA5, KNG1, UGT2B7, F9, CYP4F11, AKR1C4, SERPINA11, C8A, ADH1A, GSTA1, APCS, AC005336, AKR1C8, GPX2, CFB, UGT2B27P, PON1, MTND4P20, HABP2, GSTA2, SLC2A2, OTC, MBL2,
UGT1A6, CYP2C18
